Organism: Sus scrofa
Source: Gene Ontology annotations
Aspect: molecular function
Evidence codes: IBA biological aspect of ancestor; IEA electronic annotation

Genes annotated directly (2):
- PCYT1A: enables, IEA; IBA
- PCYT1B: enables, IEA

GO term: choline-phosphate cytidylyltransferase activity
Catalysis of the reaction: CTP + choline phosphate = diphosphate + CDP-choline.
Identifier: GO:0004105
Synonyms: CTP:choline-phosphate cytidylyltransferase activity
Parent terms: is a cytidylyltransferase activity
